Organism: Homo sapiens
Source: miEAA, miRPathDB GO Cellular component mature

microRNAs (2):
hsa-miR-17-3p, hsa-miR-7-2-3p

microRNA set: extrinsic component of synaptic membrane
